Organism: Homo sapiens
Source: ChEA3 tissue library, upper GI
Content: genes co-expressed with the factor in samples of this tissue

Co-expressed genes (300):
OSGIN1 IPO4 OCRL TANC1 HOMEZ SLC2A10 CAND1 SRRD FAM209A RP11-747I9.1 TESK2 ANGPT4 SPACA1 ABCC10 SLC71A2 BTF3P7 CTD-2015H6.2 POGLUT3 DCAF4 AMIGO1 GOLGA8Q CCSAP TMED11P YPEL5P2 B3GNT9
ZNFX1 CCDC6 RPL23AP59 TPT1P5 DAB2IP RP11-275I14.2 ZSCAN12P1 BMAL1 PHB1P19 BAX RPL23AP85 MFN2 CDK9 CNTROB ARSB MTMR1 LY6G6E RP11-570G20.1 YTHDF2P1 ADCK2 MAN1B1 TRIO SIGLEC9 IARS1 RP11-139K1.2
ABL1 CTC-435M10.3 ANLN MEI4 AP1G1 YTHDF1 DUSP28 RPAP1 POU5F1B SH3BP4 WDR46 SLC39A1 SPATA20 MAST2 GPR34 CNOT1 RP11-345J13.1 GAL3ST3 DUSP3 ERF PITRM1 ECD UBQLN1 ABHD4 ARHGAP42
MTCO1P15 PPP1R26 ARPC1B CENPB RP3-384D21.2 AK4 AP2B1 LPCAT1 TRAPPC14 CKS1BP7 MAP3K12 MAP3K10 SYNPO AXIN1 KPNA1 SLC6A6 DMXL2 IMMT TAF4 FADS1 TMPOP2 BNIP3P5 URB1 ADAR ILRUN
FURIN RP11-512F24.1 TAF1C EFHD2 PABPC1 RPS6KA1 RP11-368M16.3 ATP1B1P1 IFITM10 OPA1 XCL1 CHUK EIF4G2 HCFC1 SUPT16H CDH3 BCL9L MTHFD2 TTI1 AC007279.2 FNDC5 SYNCRIP FTOP1 AIFM1 CAPRIN1
GSR TSC2 TRRAP MMRN2 INSYN2B PLXNA1 PLN ELF4 IQCB2P SETX SV2B MRPL49 SRC PSMD2 PHF2 SART1 MSN PACSIN2 DAG1 RPS2 HMGB1P31 ADD1 RP13-565O16.2 RP11-561N12.1 ZC3H7B
JPT2 NOP14 SLCO2B1 MYOF TPP1 TMEM250 AP000662.9 RP11-254G11.1 NCOR1P1 KDM2A CXCL16 NFKB1 SLC1A3 RP1-144C9.2 PRRC2B CBX6 ZC3H4 FXR2 PCDHAC2 NPLOC4 MMP14 CREBBP SENP3 AC005014.5 NFE2L1
RAPGEF1 RP11-231N9.1 MBNL1 TEAD4 MSH6 FAM171A2 ACVR1 RIMOC1 PHF13 PSMD3 RP11-405L18.4 ATG2A SLC37A2 VOPP1 CCAR2 UBL5P2 CNMD NRADDP AL109923.1 APP RLIMP1 PFKP WASH6P RP11-761N21.2 RAI1
TRIM62 SLC38A1 RNF146 ANKRD52 NAT10 EIF2AK4 LGMN ATP2A2 IRAK1 SLC60A2 MYO1E TK1 CEBPB SETP2 SPAG5 TMEM184B CHMP4B SPINDOC MICALL1 RP11-393N4.2 UBE2N ACOT4 RP11-763B22.11 LAMA5 MTOR
BNIP3P33 RP11-408E1.1 PTPN11 AMD1P1 SKI RNPEP SEPSECS PFN1 LSM14B G6PD RNPEPL1 PRRC2A EIF4G1 C2orf42 PRR12 KLHL22 MEN1 ALDOA NFE2L3 INPPL1 PSKH1 EMD STAT1 RPTOR PHF21B
FAM156B FLII MYH9 API5 CS POLR2A PLAGL2 TCAF1P1 EIF2S1 PCNX3 ADGRE4P LIMK1 LASP1 NCOR2 USP5 KMT2D SEPTIN9 FAF1 RCC2 SLC7A8 CLPTM1 CYFIP1 CAPN1 RP11-5P22.1 MRTFA
NQO1 RP11-500M8.7 CTSZ ADGRG1 SEC16A RP11-307P22.1 FASN SLC35B2 TWNK PLEKHB2 AGRN PRPF8 ARSA EEF2 KDM1A SCRN1 MTSS2 MAN2B1 TSR1 UBE4B DNAJB1P1 MAPK11 TMEM87B RP11-550F7.1 CTB-60B18.23

Transcription factor: FOXJ2 (forkhead box J2)
